# glutathione synthetase deficiency

Organism: Rattus norvegicus
Source: Rat Genome Database disease ontology annotations
Evidence codes: ISO sequence orthology

An amino acid metabolic disorder characterized by the lack of glutathione production.

Genes annotated directly (1):
- Gss (glutathione synthetase): ISO from CTD; ISO from ClinVar PMID:10369661; ISO PMID:8896573; 1 more

Identifier: DOID:0080699
Synonyms: deficiency of glutathione synthase; deficiency of glutathione synthetase; GSSD; INHERITED GLUTATHIONE SYNTHETASE DEFICIENCY; pyroglutamic acidemia; pyroglutamic aciduria
Parent terms: is a amino acid metabolic disorder
Child terms with annotated genes: glutathione synthetase deficiency with 5-oxoprolinuria (1); congenital nonspherocytic hemolytic anemia 6 (1)
